Phenotype: Tibial deviation of the 3rd toe
Species: Homo sapiens
Database: Human Phenotype Ontology gene annotations
Identifier: HP:0100343
Parent terms: is a Deviation of the 3rd toe

Genes with this phenotype in their diseases (1):
- HOXA13 (homeobox A13): hand-foot-genital syndrome (OMIM:140000, 1/1)
